Gene list: Motor Cortex-cluster-FEZF2+ POGK+ Layer 6 Glutamatergic Neuron
Species: Homo sapiens
Database: Enrichr library Azimuth 2023
Set type: marker genes of a cell type
Resource: https://azimuth.hubmapconsortium.org/

Genes (9):
KCNK2, CHRM2, POGK, PLCXD3, MGAT4C, FEZF2, CDC14A, SEMA3D, NPFFR2
